# PMC4372331-pone.0119383.s005.xlsx-HER2-hgnc ERBB2

Organism: Homo sapiens
Source: Enrichr library Rummagene kinases
Set type: gene sets mined from supplementary tables of open-access papers
Resource: https://rummagene.com/

Genes (9):
BCAR1, CPAP, DIS3L, EPS8, GABRE, SP4, TMEM131L, TTC7A, ZCWPW1

Study: PMC4372331
